Organism: Candida dubliniensis CD36
Source: Gene Ontology annotations
Aspect: biological process
Evidence codes: IEA electronic annotation

Genes annotated directly: acts upstream of or within, IEA (5):
- CDC55 (protein phosphatase 2A regulatory subunit)
- CD36_60210 (ubiquitin-conjugating protein)
- RTS1 (protein phosphatase 2A regulatory subunit)
- BUB2 (Bub2p)
- TPD3 (protein phosphatase 2A structural subunit)

GO term: negative regulation of septation initiation signaling
Any process that stops, prevents, or reduces the frequency, rate or extent of septation initiation signaling.
Identifier: GO:0031030
Synonyms: down regulation of septation initiation signaling; down-regulation of septation initiation signaling; downregulation of septation initiation signaling; negative regulation of septation initiation network; negative regulation of septation initiation signalling
Parent terms: is a regulation of septation initiation signaling; is a negative regulation of small GTPase mediated signal transduction
Regulates: negatively regulates septation initiation signaling
